Jansen's metaphyseal chondrodysplasia
Caenorhabditis elegans, Alliance of Genome Resources disease annotations

A metaphyseal dysplasia that has material basis in mutation in PTH receptor which results in short-limbed dwarfism.

Identifier: DOID:0080020
Synonyms: Jansen disease; Jansen metaphyseal chondrodysplasia; Jansen metaphyseal dysostosis; Jansen type metaphyseal chondrodysplasia; metaphyseal chondrodysplasia Murk Jansen type
Parent terms: is a autosomal dominant disease; is a metaphyseal dysplasia
Evidence codes: IEA electronic annotation

Associated genes (1):
- pdfr-1 (Calcitonin receptor-like protein 1): implicated via orthology, IEA based on PTH1R (Hsa)
